Organism: Homo sapiens
Source: Probes & Drugs

Targets (5):
- ABL1 (ABL proto-oncogene 1, non-receptor tyrosine kinase): biochemical pActivity 6.62
- KIT (KIT proto-oncogene, receptor tyrosine kinase): biochemical pActivity 7.85
- LCK (LCK proto-oncogene, Src family tyrosine kinase): biochemical pActivity 6.62
- MAPK14 (mitogen-activated protein kinase 14): biochemical pActivity 6.7
- SRC (SRC proto-oncogene, non-receptor tyrosine kinase): biochemical pActivity 6.62

Compound: PD083097
